Phenotype: Reduced social reciprocity
Species: Homo sapiens
Database: Human Phenotype Ontology gene annotations
Description: Reduced responses to other people's emotions and/or a lack of modulation of behaviour according to social context.
Identifier: HP:5200136
Synonyms: Reduced social reciprocity with peers
Parent terms: is a Reduced social responsiveness

Genes with this phenotype in their diseases (1):
- UBR5 (ubiquitin protein ligase E3 component n-recognin 5): neurodevelopmental disorder with speech delay and behavioral abnormalities (OMIM:621372, 1/1)
